Organism: Homo sapiens
Source: GenCC gene-disease validity submissions

Genes (1):
- CACNA1C (calcium voltage-gated channel subunit alpha1 C): limited (autosomal dominant, Genomics England PanelApp); limited (autosomal dominant, Labcorp Genetics (formerly Invitae)) PMID:17224476 PMID:20817017

Shown not to apply (1):
- CACNA1C : disputed evidence (autosomal dominant, Ambry Genetics)

Disease: Brugada syndrome 3
Identifier: MONDO:0012742
